Organism: Homo sapiens
Source: ChEA3 tissue library, prostate
Content: genes co-expressed with the factor in samples of this tissue

Co-expressed genes (300):
HBM, EPX, IFITM5, AZU1, PRTN3, AHSP, MMP8, ELANE, MPO, SOST, CTSG, DIPK1C, CLC, HBD, MS4A3, PRG3, PRG2, PRSS57, CHAD, CLEC11A, ALAS2, SP7, PHEX, HBA2, HBA1,
IRX6, CEBPE, IGHV3-43, RNASE3, BPI, IGHV3-53, DMP1, CDH15, IGLV5-37, COL11A2, OMD, PGLYRP1, DOK5, PHOSPHO1, NEUROD6, WIF1, IGHV3-71, GDF10, RNASE2, IGHV1-69-2, IGHV6-1, IGLV4-60, CH17-212P11.5, IGHV3-54, IGHV1-58,
IGKV3-15, IGHV1-2, MEPE, PRSS35, KRTAP22-1, COX6A2, IGLL1, HEMGN, IGHV3-21, IGHV1-46, LRP4, IGHV1-67, IGKV2D-24, RP11-1166P10.8, IGHV4-61, IGHV1-45, AC099799.1, IGKV2D-40, IGHV1OR15-4, RP11-361C13.1, CIMIP2B, RFC5P1, HSPB2, GRP, IGLJ3,
IGHJ2, IGHJ3, IGLVIV-65, IGHV3-7, IGKV3-7, SLC4A1, IGLV3-29, RP11-294C11.5, IGHV1OR15-9, IGHV3-33, TMEM119, ENPP2, IGKJ3, IGLV1-36, RP11-151M7.1, CFTRP2, CXCL12, BAMBI, IGHV3-19, HBB, CYCSP53, CCN4, CEACAM8, IGHV1-69, RBM22P12,
CST7, LSP1, CH17-212P11.4, RP4-801G22.2, IGHV3-20, IGKV2-28, CA1, FUT7, RP11-415H23.4, IGHJ5, GATA1, EXOGP1, PDGFD, DLX3, IGHV3-41, RP5-1168A5.1, SLC8A3, IGHV2-5, APOE, TMEM114, AC008984.6, AGTR2, DEFA1B, IGKV3-11, IGHV3-63,
ENPEP, SQSTM1P1, IGKV2-4, ENPP1, IGKV4-1, WNT2, ELOBP3, DLX5, DEFA3, IGHV1-18, FCN1, IGHV2-26, IGLV4-69, MYL4, IGKJ4, RPL39P34, IGKV3-20, FOXS1, CYGB, NAPSB, PCDH20, IGLV3-25, IGHV4-34, SCN4A, IGLV3-1,
ACP5, CD5L, FUOM, IBSP, ODAD2P1, EXOC3L1, RP11-616M22.9, IGLV2-5, IGHV3-66, TSPAN11, NCAM1, SLC25A10, RCN3, RP11-812E19.9, OR7E148P, FAM174C, NFE2, ICAM3, IGHG4, SLC25A11, LTK, IGHV3-13, GMFG, ZNF32, IGLV2-14,
IGHV1OR15-2, IGHV3-30, PEX16, RP11-146F11.2, ZNF511, NUDT8, RPS24P17, MEGF10, LMO2, YIF1B, VCAM1, ADAMTS10, IGHV3-11, HDDC3, APRT, LPL, GPHA2, IGHV7-27, NRGN, PGF, INSC, PGAM1P13, AC018755.18, MESP2, CEACAM4,
SFXN4, RPS19BP1, RP11-989E6.1, MMP11, ATP5F1D, CH17-60O17.5, CLUHP5, PGAP2, KAZALD1, HLA-DQA2, FREY1, APLNR, PTPRD, TXNL4A, POLR2E, CUEDC2, MRPL17, LYNX1, ANAPC11, PC, CD4, OXLD1, NT5C3B, CLDND2, CCND3P1,
LRFN2, TMEM147, MRPL12, ETV2, NDUFA1, METTL26, NDUFS3, SRPX, GAMT, CYCSP30, NPTX2, FADS2, BANF1P2, FANCF, NR1H3, ECI1, COPZ2, IGHV4-55, IGKV1-5, OR1D5, P3H4, SLC39A3, TBCB, CHID1, IMP3,
RP11-179H18.8, OR4K14, KRT10-AS1, IGHV3-15, COA4, TMEM186, UQCR11, HSD17B10, PYCR1, MRPL23, TERF1P2, EPOR, FRAT2, IGHV3-6, MRPL35P2, SURF1, NDUFB10, CISD3, MCAT, HSPE1P2, MACROD1, CDK2AP2, PODXL2, PRDX2, PRSS36,
IGHV3-23, IGHV2-70, FAM20A, HMBS, COX5A, KCNE2, CCND2P1, TMEM183A, TAF6L, COX8A, AC073135.3, LYZ, TIMM10, GCAT, SCO2, BACC1, ECHS1, MOCS1, WNT10B, SNRNP25, BSCL2, MMP9, CHRNA10, ROM1, LAGE3

Transcription factor: KLF1 (KLF transcription factor 1)
